# negative regulation of transcription regulatory region DNA binding

Organism: Rattus norvegicus
Source: Gene Ontology annotations
Aspect: biological process
Evidence codes: IMP mutant phenotype

Any process that stops, prevents or reduces the frequency, rate or extent of transcription regulatory region DNA binding.

Genes annotated directly (1):
- Sox11 (SRY-box transcription factor 11): involved in, IMP PMID:12637543

Identifier: GO:2000678
Parent terms: is a negative regulation of DNA binding; is a regulation of transcription regulatory region DNA binding
